PVR
Homo sapiens, Enrichr library BioPlex 2017

Set type: proteins that physically interact with the named protein or belong to its complex
Resource: http://bioplex.hms.harvard.edu/

Genes (34):
- ALG11 (ALG11 alpha-1,2-mannosyltransferase)
- ALG5 (ALG5 dolichyl-phosphate beta-glucosyltransferase)
- ARV1 (ARV1 fatty acid homeostasis modulator)
- ATR (ATR checkpoint kinase)
- C4A (complement C4A (Chido/Rodgers blood group))
- CDON (cell adhesion associated, oncogene regulated)
- CISD2 (CDGSH iron sulfur domain 2)
- EFNB1 (ephrin B1)
- FAM20B (FAM20B glycosaminoglycan xylosylkinase)
- FBXL20 (F-box and leucine rich repeat protein 20)
- GNA13 (G protein subunit alpha 13)
- GNPAT (glyceronephosphate O-acyltransferase)
- GPD2 (glycerol-3-phosphate dehydrogenase 2)
- HELLS (helicase, lymphoid specific)
- LANCL2 (LanC like glutathione S-transferase 2)
- LRBA (LPS responsive beige-like anchor protein)
- METAP2 (methionyl aminopeptidase 2)
- MMS22L (MMS22 like, DNA repair protein)
- MTCH2 (mitochondrial carrier 2)
- NLRX1 (NLR family member X1)
- PI4K2A (phosphatidylinositol 4-kinase type 2 alpha)
- PPM1B (protein phosphatase, Mg2+/Mn2+ dependent 1B)
- QSOX1 (quiescin sulfhydryl oxidase 1)
- RAB5B (RAB5B, member RAS oncogene family)
- RETREG2 (reticulophagy regulator family member 2)
- RFC3 (replication factor C subunit 3)
- RYK (receptor like tyrosine kinase)
- STAT3 (signal transducer and activator of transcription 3)
- TNFSF9 (TNF superfamily member 9)
- UBE2C (ubiquitin conjugating enzyme E2 C)
- ULBP3 (UL16 binding protein 3)
- USP30 (ubiquitin specific peptidase 30)
- XPO5 (exportin 5)
- XPO6 (exportin 6)
